GO term: neuropeptide signaling pathway
Species: Canis lupus familiaris
Database: Gene Ontology annotations
Description: A G protein-coupled receptor signaling pathway initiated by a neuropeptide binding to its receptor on the surface of a target cell, and ending with the regulation of a downstream cellular process.
Identifier: GO:0007218
Synonyms: neuropeptide signalling pathway
Parent terms: is a G protein-coupled receptor signaling pathway
Child terms with annotated genes: galanin-activated signaling pathway (2)
Aspect: biological process
Evidence codes: IBA biological aspect of ancestor; IDA direct assay; IEA electronic annotation; ISS sequence or structural similarity

Genes annotated directly (3):
- GPR83 (G protein-coupled receptor 83): involved in, IEA; ISS; IBA
- HCRTR2 (hypocretin receptor 2): involved in, IDA PMID:11282968; ISS; IBA; IEA
- RAPGEF2 (Rap guanine nucleotide exchange factor 2): involved in, ISS

Genes annotated directly: involved in, IBA; IEA (31):
AGRP CCKAR GAL GPR149 GPR84 HCRTR1 LOC119868797 LTB4R2 MCHR2 NMU NMUR1 NMUR2 NPBWR1 NPFFR1 NPFFR2 NPPA NPPB NTS NTSR1 NTSR2 OPRD1 OPRM1 PPY PROKR2 PYY
QRFP SSTR1 SSTR2 SSTR3 SSTR5 UTS2R

Genes annotated directly: involved in, IBA (13):
CMKLR2, CRH, CYSLTR1, CYSLTR2, KISS1R, LOC106559928, NPY1R, NPY4R, NPY5R, PRLHR, PTGDR2, RXFP3, UCN

Genes annotated directly: involved in, IEA (31):
GLRA2, GPR143, GRPR, BRS3, NPY, GPR150, GNAQ, NPY2R, GLRA1, MC5R, GLRB, CCKBR, NPS, PROKR1, MC2R, NMBR, HCRT, OPRK1, GNAI1, PTH2, MCHR1, GPR171, SORL1, QRFPR, NPSR1,
MC3R, RELA, GPR139, SCG5, MC4R, ADCYAP1

Genes annotated directly: involved in, IEA; IBA (6):
GRP, NMB, NPVF, PDYN, PENK, PNOC

Further genes annotated to more specific terms (2):
GALR2, GALR3
